Organism: Mus musculus
Source: miEAA, miRBase Seed family mature

microRNAs (2):
mmu-miR-3062-3p mmu-miR-7000-5p

microRNA set: GGGGACA
